Organism: Mus musculus
Source: miEAA, GO Annotations indirect mature

microRNAs (29):
mmu-miR-466m-5p, mmu-miR-466j, mmu-miR-124-3p, mmu-miR-31-5p, mmu-miR-677-5p, mmu-miR-466n-5p, mmu-miR-466d-5p, mmu-miR-5134-5p, mmu-miR-369-3p, mmu-miR-344e-3p, mmu-miR-410-3p, mmu-miR-374b-5p, mmu-miR-201-5p, mmu-miR-374c-5p, mmu-miR-466h-5p, mmu-miR-511-3p, mmu-miR-466l-5p, mmu-miR-466f-5p, mmu-miR-669m-5p, mmu-miR-29a-3p, mmu-miR-467h, mmu-miR-489-3p, mmu-miR-203-3p, mmu-miR-466k, mmu-miR-344d-3p,
mmu-miR-150-5p, mmu-miR-467e-5p, mmu-miR-466f, mmu-miR-466i-5p

microRNA set: Toll-like receptor binding (GO:0035325)
